Organism: Homo sapiens
Source: DisGeNET, curated associations
Class: Neoplastic Process

Associated genes (134):
- BRCA2 (BRCA2 DNA repair associated): score 0.90; CGI, CTD; 1 papers
- CTNNB1 (catenin beta 1): score 0.90; CGI, CTD; 1 papers
- AKT1 (AKT serine/threonine kinase 1): score 0.70; CGI, CTD; 2 papers
- BRCA1 (BRCA1 DNA repair associated): score 0.70; CGI, CTD; 5 papers
- ERBB2 (erb-b2 receptor tyrosine kinase 2): score 0.70; CGI, CTD; 2 papers
- KRAS (KRas proto-oncogene, GTPase): score 0.70; CGI, CTD; 1 papers
- MLH1 (mutL homolog 1): score 0.70; CGI, CTD; 1 papers
- MSH2 (mutS homolog 2): score 0.70; CGI, CTD; 1 papers
- PIK3CA (phosphatidylinositol-4,5-bisphosphate 3-kinase catalytic subunit alpha): score 0.70; CGI, CTD; 0 papers
- PTEN (phosphatase and tensin homolog): score 0.70; CGI, CTD; 1 papers
- TP53 (tumor protein p53): score 0.70; CGI, CTD; 1 papers
- OPCML (opioid binding protein/cell adhesion molecule like): score 0.63; CGI, CTD; 0 papers
- CCNE1 (cyclin E1): score 0.60; CGI, CTD; 1 papers
- ESR1 (estrogen receptor 1): score 0.60; CGI; 0 papers
- SMARCA4 (SWI/SNF related BAF chromatin remodeling complex subunit ATPase 4): score 0.53; CGI, CTD; 4 papers
- BRAF (B-Raf proto-oncogene, serine/threonine kinase): score 0.50; CGI; 0 papers
- RAD51C (RAD51 paralog C): score 0.50; CTD; 1 papers
- RAD51D (RAD51 paralog D): score 0.50; CTD; 1 papers
- EPCAM (epithelial cell adhesion molecule): score 0.49; CTD; 1 papers
- BRIP1 (BRCA1 interacting DNA helicase 1): score 0.49; CTD; 1 papers
- CDH1 (cadherin 1): score 0.48; CTD; 1 papers
- PRKN (parkin RBR E3 ubiquitin protein ligase): score 0.46; CTD; 0 papers
- MSH6 (mutS homolog 6): score 0.45; CGI; 0 papers
- PMS2 (PMS1 homolog 2, mismatch repair system component): score 0.44; CGI; 0 papers
- RNF43 (ring finger protein 43): score 0.42; CGI; 0 papers
- BABAM1 (BRISC and BRCA1 A complex member 1): score 0.41; CTD; 1 papers
- CHMP4C (charged multivesicular body protein 4C): score 0.41; CTD; 2 papers
- EGFR (epidermal growth factor receptor): score 0.40; CTD; 2 papers
- FOLR1 (folate receptor alpha): score 0.40; CTD; 1 papers
- MTOR (mechanistic target of rapamycin kinase): score 0.40; CTD; 2 papers
- IL6 (interleukin 6): score 0.40; CTD; 1 papers
- CXCL8 (C-X-C motif chemokine ligand 8): score 0.40; CTD; 2 papers
- MYC (MYC proto-oncogene, bHLH transcription factor): score 0.40; CTD; 1 papers
- PMS1 (PMS1 homolog 1, mismatch repair system component): score 0.40; CGI; 0 papers
- MAPK1 (mitogen-activated protein kinase 1): score 0.40; CTD; 1 papers
- STAT3 (signal transducer and activator of transcription 3): score 0.40; CTD; 1 papers
- SKAP1 (src kinase associated phosphoprotein 1): score 0.40; CTD; 1 papers
- MSLN (mesothelin): score 0.40; CTD; 1 papers
- RRAS2 (RAS related 2): score 0.40; CGI; 0 papers
- TIPARP (TCDD inducible poly(ADP-ribose) polymerase): score 0.40; CTD; 1 papers
- MUC16 (mucin 16, cell surface associated): score 0.40; CTD; 1 papers
- CDKN1B (cyclin dependent kinase inhibitor 1B): score 0.39; CTD; 1 papers
- FASN (fatty acid synthase): score 0.39; CTD; 1 papers
- TUBB3 (tubulin beta 3 class III): score 0.39; CTD; 1 papers
- AKT2 (AKT serine/threonine kinase 2): score 0.38; CGI; 0 papers
- SPARC (secreted protein acidic and cysteine rich): score 0.38; CTD; 1 papers
- ZEB1 (zinc finger E-box binding homeobox 1): score 0.38; CTD; 1 papers
- TERT (telomerase reverse transcriptase): score 0.38; CTD; 1 papers
- TNFSF10 (TNF superfamily member 10): score 0.38; CTD; 1 papers
- BIRC5 (baculoviral IAP repeat containing 5): score 0.37; CTD; 4 papers
- XIAP (X-linked inhibitor of apoptosis): score 0.36; CTD; 1 papers
- MET (MET proto-oncogene, receptor tyrosine kinase): score 0.36; CTD; 1 papers
- STK11 (serine/threonine kinase 11): score 0.36; CGI; 0 papers
- YAP1 (Yes1 associated transcriptional regulator): score 0.36; CTD; 1 papers
- SULF1 (sulfatase 1): score 0.36; CTD; 1 papers
- AREG (amphiregulin): score 0.35; CTD; 1 papers
- CYP1B1 (cytochrome P450 family 1 subfamily B member 1): score 0.35; CTD; 1 papers
- EDNRA (endothelin receptor type A): score 0.35; CTD; 1 papers
- FGF1 (fibroblast growth factor 1): score 0.35; CTD; 1 papers
- MAPK3 (mitogen-activated protein kinase 3): score 0.35; CTD; 1 papers
- SKP2 (S-phase kinase associated protein 2): score 0.35; CTD; 1 papers
- WNT7A (Wnt family member 7A): score 0.35; CTD; 1 papers
- TP63 (tumor protein p63): score 0.35; CTD; 1 papers
- GADD45A (growth arrest and DNA damage inducible alpha): score 0.34; CTD; 1 papers
- MKI67 (marker of proliferation Ki-67): score 0.34; CTD; 1 papers
- KLK10 (kallikrein related peptidase 10): score 0.34; CTD; 1 papers
- SLC5A5 (solute carrier family 5 member 5): score 0.34; CTD; 1 papers
- CAV1 (caveolin 1): score 0.33; CTD; 1 papers
- MECOM (MDS1 and EVI1 complex locus): score 0.33; CTD; 1 papers
- MAP2K1 (mitogen-activated protein kinase kinase 1): score 0.33; CGI; 0 papers
- SOD2 (superoxide dismutase 2): score 0.33; CTD; 2 papers
- TYMS (thymidylate synthetase): score 0.33; CTD; 1 papers
- BNC2 (basonuclin zinc finger protein 2): score 0.33; CTD; 1 papers
- ATP7B (ATPase copper transporting beta): score 0.32; CTD; 1 papers
- ATR (ATR checkpoint kinase): score 0.32; CGI; 0 papers
- BCL9 (BCL9 transcription coactivator): score 0.32; CTD; 1 papers
- CCND2 (cyclin D2): score 0.32; CTD; 1 papers
- NR5A1 (nuclear receptor subfamily 5 group A member 1): score 0.32; CTD; 1 papers
- NME2 (NME/NM23 nucleoside diphosphate kinase 2): score 0.32; CTD; 1 papers
- SLC2A1 (solute carrier family 2 member 1): score 0.32; CTD; 1 papers
- SELENBP1 (selenium binding protein 1): score 0.32; CTD; 2 papers
- ATG5 (autophagy related 5): score 0.32; CTD; 1 papers
- HDAC6 (histone deacetylase 6): score 0.32; CTD; 1 papers
- ATG7 (autophagy related 7): score 0.32; CTD; 1 papers
- SPDEF (SAM pointed domain containing ETS transcription factor): score 0.32; CTD; 1 papers
- DESI2 (desumoylating isopeptidase 2): score 0.32; CTD; 1 papers
- ARL11 (ARF like GTPase 11): score 0.32; CTD; 1 papers
- ALOX5 (arachidonate 5-lipoxygenase): score 0.31; CTD; 1 papers
- ANXA3 (annexin A3): score 0.31; CTD; 1 papers
- EREG (epiregulin): score 0.31; CTD; 1 papers
- ERCC4 (ERCC excision repair 4, endonuclease catalytic subunit): score 0.31; CGI; 0 papers
- HOXD1 (homeobox D1): score 0.31; CTD; 1 papers
- IL6ST (interleukin 6 cytokine family signal transducer): score 0.31; CTD; 1 papers
- NECTIN2 (nectin cell adhesion molecule 2): score 0.31; CTD; 1 papers
- RBL2 (RB transcriptional corepressor like 2): score 0.31; CTD; 1 papers
- SOD1 (superoxide dismutase 1): score 0.31; CTD; 1 papers
- TLR4 (toll like receptor 4): score 0.31; CTD; 1 papers
- TP53BP1 (tumor protein p53 binding protein 1): score 0.31; CTD; 1 papers
- BAP1 (BRCA1 associated deubiquitinase 1): score 0.31; CTD; 1 papers
- URI1 (URI1 prefoldin like chaperone): score 0.31; CTD; 1 papers
- DYRK1B (dual specificity tyrosine phosphorylation regulated kinase 1B): score 0.31; CTD; 1 papers
- DLC1 (DLC1 Rho GTPase activating protein): score 0.31; CTD; 1 papers
- CAMKK2 (calcium/calmodulin dependent protein kinase kinase 2): score 0.31; CTD; 1 papers
- JMJD6 (jumonji domain containing 6, arginine demethylase and lysine hydroxylase): score 0.31; CTD; 1 papers
- ALOX12B (arachidonate 12-lipoxygenase, 12R type): score 0.30; CTD; 1 papers
- AQP3 (aquaporin 3 (Gill blood group)): score 0.30; CTD; 1 papers
- ATF3 (activating transcription factor 3): score 0.30; CTD; 1 papers
- CCNH (cyclin H): score 0.30; CTD; 1 papers
- DOK1 (docking protein 1): score 0.30; CTD; 1 papers
- ERCC6 (ERCC excision repair 6, chromatin remodeling factor): score 0.30; CGI; 0 papers
- GRIK2 (glutamate ionotropic receptor kainate type subunit 2): score 0.30; CTD; 1 papers
- HOXB9 (homeobox B9): score 0.30; CTD; 1 papers
- HOXD9 (homeobox D9): score 0.30; CTD; 1 papers
- HOXD11 (homeobox D11): score 0.30; CTD; 1 papers
- IL11RA (interleukin 11 receptor subunit alpha): score 0.30; CTD; 1 papers
- PIK3R1 (phosphoinositide-3-kinase regulatory subunit 1): score 0.30; CGI; 0 papers
- PPP1CC (protein phosphatase 1 catalytic subunit gamma): score 0.30; CTD; 1 papers
- ITGA8 (integrin subunit alpha 8): score 0.30; CTD; 1 papers
- PRC1 (protein regulator of cytokinesis 1): score 0.30; CTD; 1 papers
- SRSF10 (serine and arginine rich splicing factor 10): score 0.30; CTD; 1 papers
- POP4 (POP4 ribonuclease P/MRP subunit): score 0.30; CTD; 1 papers
- CDK12 (cyclin dependent kinase 12): score 0.30; CGI; 0 papers
- HAUS6 (HAUS augmin like complex subunit 6): score 0.30; CTD; 1 papers
- LRRC59 (leucine rich repeat containing 59): score 0.30; CTD; 1 papers
- PRTFDC1 (phosphoribosyl transferase domain containing 1): score 0.30; CTD; 1 papers
- TRMT11 (tRNA methyltransferase 11): score 0.30; CTD; 1 papers
- WDR77 (WD repeat domain 77): score 0.30; CTD; 1 papers
- PLEKHF1 (pleckstrin homology and FYVE domain containing 1): score 0.30; CTD; 1 papers
- C19orf12 (chromosome 19 open reading frame 12): score 0.30; CTD; 1 papers
- MACIR (macrophage immunometabolism regulator): score 0.30; CTD; 1 papers
- LRRC46 (leucine rich repeat containing 46): score 0.30; CTD; 1 papers
- KANSL1 (KAT8 regulatory NSL complex subunit 1): score 0.30; CTD; 1 papers
- GPR150 (G protein-coupled receptor 150): score 0.30; CTD; 1 papers
- SLC22A10 (solute carrier family 22 member 10 (gene/pseudogene)): score 0.30; CTD; 1 papers

Disease: ovarian neoplasm
UMLS: C0919267
